microRNA set: Aids dementia complex
Species: Homo sapiens
Database: miEAA, MNDR precursor

microRNAs (394):
hsa-let-7b hsa-let-7c hsa-let-7d hsa-let-7e hsa-let-7g hsa-let-7i hsa-mir-100 hsa-mir-106a hsa-mir-106b hsa-mir-107 hsa-mir-10a hsa-mir-10b hsa-mir-1179 hsa-mir-1180 hsa-mir-1181 hsa-mir-1183 hsa-mir-1202 hsa-mir-1207 hsa-mir-1224 hsa-mir-1227 hsa-mir-1228 hsa-mir-1229 hsa-mir-1231 hsa-mir-1234 hsa-mir-1236
hsa-mir-1245a hsa-mir-1245b hsa-mir-1246 hsa-mir-1247 hsa-mir-1249 hsa-mir-1256 hsa-mir-1258 hsa-mir-125a hsa-mir-1260a hsa-mir-1266 hsa-mir-127 hsa-mir-1271 hsa-mir-1273c hsa-mir-1275 hsa-mir-1286 hsa-mir-1287 hsa-mir-129-1 hsa-mir-1290 hsa-mir-1293 hsa-mir-1296 hsa-mir-1297 hsa-mir-1299 hsa-mir-1301 hsa-mir-1303 hsa-mir-1305
hsa-mir-130b hsa-mir-132 hsa-mir-1322 hsa-mir-1323 hsa-mir-133b hsa-mir-134 hsa-mir-135b hsa-mir-137 hsa-mir-139 hsa-mir-140 hsa-mir-141 hsa-mir-143 hsa-mir-144 hsa-mir-145 hsa-mir-1469 hsa-mir-146a hsa-mir-146b hsa-mir-1471 hsa-mir-147a hsa-mir-147b hsa-mir-148a hsa-mir-148b hsa-mir-149 hsa-mir-150 hsa-mir-151a
hsa-mir-151b hsa-mir-152 hsa-mir-154 hsa-mir-155 hsa-mir-15a hsa-mir-15b hsa-mir-17 hsa-mir-181c hsa-mir-181d hsa-mir-182 hsa-mir-1827 hsa-mir-183 hsa-mir-184 hsa-mir-185 hsa-mir-186 hsa-mir-187 hsa-mir-188 hsa-mir-18a hsa-mir-18b hsa-mir-1909 hsa-mir-190a hsa-mir-190b hsa-mir-191 hsa-mir-1915 hsa-mir-192
hsa-mir-193a hsa-mir-193b hsa-mir-196b hsa-mir-197 hsa-mir-198 hsa-mir-199b hsa-mir-200a hsa-mir-200b hsa-mir-200c hsa-mir-202 hsa-mir-204 hsa-mir-205 hsa-mir-208a hsa-mir-208b hsa-mir-20a hsa-mir-20b hsa-mir-21 hsa-mir-210 hsa-mir-211 hsa-mir-2110 hsa-mir-212 hsa-mir-214 hsa-mir-215 hsa-mir-216a hsa-mir-217
hsa-mir-22 hsa-mir-221 hsa-mir-222 hsa-mir-223 hsa-mir-224 hsa-mir-2355 hsa-mir-23a hsa-mir-23b hsa-mir-25 hsa-mir-26b hsa-mir-27a hsa-mir-27b hsa-mir-28 hsa-mir-2861 hsa-mir-296 hsa-mir-297 hsa-mir-298 hsa-mir-29a hsa-mir-29c hsa-mir-300 hsa-mir-301a hsa-mir-301b hsa-mir-302a hsa-mir-302b hsa-mir-302c
hsa-mir-302d hsa-mir-302e hsa-mir-302f hsa-mir-30a hsa-mir-30b hsa-mir-30d hsa-mir-30e hsa-mir-31 hsa-mir-3148 hsa-mir-3151 hsa-mir-3163 hsa-mir-3186 hsa-mir-3196 hsa-mir-32 hsa-mir-320a hsa-mir-320e hsa-mir-323a hsa-mir-323b hsa-mir-324 hsa-mir-325 hsa-mir-326 hsa-mir-328 hsa-mir-330 hsa-mir-331 hsa-mir-337
hsa-mir-339 hsa-mir-33a hsa-mir-33b hsa-mir-340 hsa-mir-342 hsa-mir-345 hsa-mir-346 hsa-mir-34a hsa-mir-34b hsa-mir-34c hsa-mir-361 hsa-mir-362 hsa-mir-363 hsa-mir-365a hsa-mir-365b hsa-mir-367 hsa-mir-369 hsa-mir-370 hsa-mir-371a hsa-mir-372 hsa-mir-373 hsa-mir-374a hsa-mir-374b hsa-mir-375 hsa-mir-376b
hsa-mir-376c hsa-mir-378a hsa-mir-378b hsa-mir-378c hsa-mir-378e hsa-mir-378f hsa-mir-378g hsa-mir-378h hsa-mir-378i hsa-mir-379 hsa-mir-381 hsa-mir-382 hsa-mir-383 hsa-mir-384 hsa-mir-3940 hsa-mir-409 hsa-mir-411 hsa-mir-421 hsa-mir-423 hsa-mir-424 hsa-mir-425 hsa-mir-4257 hsa-mir-429 hsa-mir-4306 hsa-mir-431
hsa-mir-433 hsa-mir-448 hsa-mir-449a hsa-mir-449b hsa-mir-449c hsa-mir-450b hsa-mir-451a hsa-mir-451b hsa-mir-452 hsa-mir-454 hsa-mir-455 hsa-mir-483 hsa-mir-484 hsa-mir-485 hsa-mir-487a hsa-mir-487b hsa-mir-488 hsa-mir-489 hsa-mir-490 hsa-mir-491 hsa-mir-492 hsa-mir-493 hsa-mir-494 hsa-mir-498 hsa-mir-499a
hsa-mir-499b hsa-mir-500a hsa-mir-500b hsa-mir-501 hsa-mir-502 hsa-mir-503 hsa-mir-504 hsa-mir-505 hsa-mir-506 hsa-mir-507 hsa-mir-508 hsa-mir-510 hsa-mir-511 hsa-mir-513b hsa-mir-513c hsa-mir-517a hsa-mir-517c hsa-mir-518b hsa-mir-518c hsa-mir-518e hsa-mir-518f hsa-mir-519b hsa-mir-519c hsa-mir-519d hsa-mir-519e
hsa-mir-520a hsa-mir-520b hsa-mir-520c hsa-mir-520d hsa-mir-520e hsa-mir-520f hsa-mir-520g hsa-mir-520h hsa-mir-522 hsa-mir-523 hsa-mir-524 hsa-mir-525 hsa-mir-526b hsa-mir-527 hsa-mir-532 hsa-mir-539 hsa-mir-542 hsa-mir-544a hsa-mir-544b hsa-mir-545 hsa-mir-548b hsa-mir-548c hsa-mir-551a hsa-mir-552 hsa-mir-557
hsa-mir-561 hsa-mir-564 hsa-mir-567 hsa-mir-569 hsa-mir-570 hsa-mir-571 hsa-mir-572 hsa-mir-574 hsa-mir-575 hsa-mir-577 hsa-mir-582 hsa-mir-583 hsa-mir-589 hsa-mir-590 hsa-mir-591 hsa-mir-592 hsa-mir-593 hsa-mir-595 hsa-mir-596 hsa-mir-598 hsa-mir-599 hsa-mir-600 hsa-mir-601 hsa-mir-602 hsa-mir-603
hsa-mir-605 hsa-mir-608 hsa-mir-610 hsa-mir-611 hsa-mir-612 hsa-mir-614 hsa-mir-615 hsa-mir-616 hsa-mir-617 hsa-mir-619 hsa-mir-621 hsa-mir-622 hsa-mir-624 hsa-mir-625 hsa-mir-627 hsa-mir-628 hsa-mir-629 hsa-mir-630 hsa-mir-632 hsa-mir-633 hsa-mir-635 hsa-mir-636 hsa-mir-637 hsa-mir-638 hsa-mir-640
hsa-mir-641 hsa-mir-642a hsa-mir-642b hsa-mir-646 hsa-mir-647 hsa-mir-648 hsa-mir-650 hsa-mir-652 hsa-mir-654 hsa-mir-655 hsa-mir-657 hsa-mir-658 hsa-mir-659 hsa-mir-660 hsa-mir-661 hsa-mir-662 hsa-mir-663a hsa-mir-663b hsa-mir-668 hsa-mir-671 hsa-mir-675 hsa-mir-711 hsa-mir-718 hsa-mir-744 hsa-mir-758
hsa-mir-760 hsa-mir-765 hsa-mir-766 hsa-mir-767 hsa-mir-769 hsa-mir-874 hsa-mir-885 hsa-mir-922 hsa-mir-92b hsa-mir-93 hsa-mir-933 hsa-mir-935 hsa-mir-938 hsa-mir-942 hsa-mir-944 hsa-mir-95 hsa-mir-96 hsa-mir-99a hsa-mir-99b
